StemCell_Shats10_100genes_InducedPluripotent
Homo sapiens, GeneSigDB

Table S2. Induced Pluripotent stem cell signature. The iPS signature was developed using microarray data from induced pluripotency
 experiment where human fibroblasts were reprogrammed to pluripotency by ectopic expression of
 four transcription factors (Oct4, Sox2, Klf4 and Myc) yielding induced pluripotent stem (iPS) cells

Tissue: Stem Cell
Study organism: Human
Platform: affy_U133Plus2
Source paper: PMID 21169407, TableS21

Genes (85):
AASS, ABHD17B, ACAA2, ALDH3B1, AMT, AP1M2, ARFGEF1, ATP6V0E1, ATP6V1D, BMPR1A, CCNB1IP1, CDO1, CELF1, CLN5, CNTNAP2, COBL, CRABP1, CRIM1, CRIPTO3, CRKL, CTSV, CXADR, CYP26A1, DAPK1, DCP2,
DNMT3B, EPCAM, ESRP1, FGFR2, FKBP1B, FRAT2, FZD5, GCH1, GLDC, GPM6B, H3-3A, HEY2, HFE, HSD17B4, IDO1, JARID2, KIF5C, LCK, LEFTY2, LIN28A, LPP, MAP7, MBD2, MRS2, MSH6,
MYCN, NANOG, NUP210, OVOL2, PELI1, PHC1, PIPOX, PODXL, POU5F1B, POU5F1P3, PPM1E, PPP1R16B, PRNP, PSIP1, RAB25, RABGAP1L, RND2, RNF44, RNMT, RXYLT1, SALL2, SCNN1A, SEMG1, SEPHS1, SMPDL3B,
SOX2, SP140L, TERF1, TNNI3, TOX3, TRIM24, TUBB2B, TXNRD1, UGT8, VRTN
